Organism: Homo sapiens
Source: miEAA, MNDR precursor

microRNAs (80):
- hsa-let-7f-1
- hsa-mir-204
- hsa-mir-193b
- hsa-mir-1287
- hsa-mir-103b-1
- hsa-mir-31
- hsa-let-7b
- hsa-mir-124-1
- hsa-mir-125b-2
- hsa-mir-34c
- hsa-mir-30c-1
- hsa-mir-935
- hsa-let-7c
- hsa-let-7f-2
- hsa-mir-99a
- hsa-mir-21
- hsa-mir-193a
- hsa-mir-124-3
- hsa-mir-27a
- hsa-mir-662
- hsa-mir-635
- hsa-mir-182
- hsa-mir-181a-2
- hsa-mir-96
- hsa-mir-641
- hsa-mir-200b
- hsa-mir-378a
- hsa-mir-194-1
- hsa-mir-29c
- hsa-mir-152
- hsa-mir-1236
- hsa-mir-589
- hsa-let-7a-2
- hsa-mir-1180
- hsa-mir-199b
- hsa-mir-208a
- hsa-mir-103a-2
- hsa-mir-130b
- hsa-mir-183
- hsa-mir-103b-2
- hsa-mir-200a
- hsa-let-7a-1
- hsa-let-7d
- hsa-let-7g
- hsa-mir-27b
- hsa-let-7a-3
- hsa-mir-30c-2
- hsa-mir-18b
- hsa-mir-9-1
- hsa-mir-9-3
- hsa-mir-1247
- hsa-mir-600
- hsa-mir-125b-1
- hsa-let-7i
- hsa-mir-153-1
- hsa-mir-186
- hsa-mir-9-2
- hsa-mir-611
- hsa-mir-582
- hsa-mir-429
- hsa-mir-210
- hsa-mir-200c
- hsa-mir-100
- hsa-mir-194-2
- hsa-mir-153-2
- hsa-mir-142
- hsa-mir-146b
- hsa-mir-633
- hsa-mir-545
- hsa-let-7e
- hsa-mir-141
- hsa-mir-124-2
- hsa-mir-769
- hsa-mir-1-1
- hsa-mir-103a-1
- hsa-mir-511
- hsa-mir-619
- hsa-mir-654
- hsa-mir-148a
- hsa-mir-627

microRNA set: Endometrial neoplasms
